# Argininosuccinic Aciduria

Organism: Homo sapiens
Source: Harmonizome dataset DisGeNET Gene-Disease Associations
Set type: disease
Association: gene-disease associations curated from genetic association studies
Measurement: genetic association by data aggregation from genome-wide association and other genetic association studies

An amino acid metabolic disorder that involves the accumulation of argininosuccinic acid (ASA) in the blood and urine. (Human Disease Ontology, DOID_14755)

Genes (9):
ARSA STAT3 ARSD IL6 AFP RGN ASL ADSL ASS1

Link: https://www.disgenet.org/browser/0/1/0/C0268547
